# establishment of bipolar cell polarity involved in cell morphogenesis

Organism: Rattus norvegicus
Source: Gene Ontology annotations
Aspect: biological process
Evidence codes: ISO sequence orthology

The specification and formation of bipolar intracellular organization or cell growth patterns that contribute to cell morphogenesis. Bipolar organization is the organization that is a mirror image along an axis from a plane.

Genes annotated directly (2):
- Crb1 (crumbs cell polarity complex component 1): acts upstream of or within, ISO
- Prickle1 (prickle planar cell polarity protein 1): involved in, ISO

Identifier: GO:0061159
Parent terms: is a establishment of bipolar cell polarity; part of cell morphogenesis
